microRNA: gga-miR-6615-3p
Species: Gallus gallus
Database: miRDB v6.0
Method: targets predicted by MirTarget, scored from 50 to 100; a score above 80 is most likely real

Predicted targets, score 80 to 90 (126):
CCNK, KIAA1841, RCAN1, RNASET2, ELFN1, SSH2, ASB6, PDXP, PRKCI, VAT1L, DNER, SDC2, SDK1, PLEKHF2, GREM2, LOC427369, PGPEP1, GSN, DRCC1, RASSF5, LOC769510, DUSP28, AUH, FAM171A1, SGCD,
GPR162, ABAT, PRLHR2, ARIH2, ATP2A3, ARHGEF3, CKS1B, GSTO2, GPR6, NT5E, GPHN, CHAC2, ROCK1, SWSAP1, RECK, SIDT2, RABGAP1, SACS, LOC422151, SLC2A13, SGSH, GRM4, PLEKHG4, USP35, MBNL1,
RBM3, RAF1, MTMR6, GNAO1, POFUT1, CXCRL, PTPN12, SH2B3, CAP1, CUL2, GPR12, HADH, AKNA, VDHAP, BEND4, MICALL1, SPIN1, LOC107052159, FLOT2, SLC19A1, LMO4, NUDT6, GNA14, OCSTAMP, CPEB1,
ATXN3, LOC101748353, HSD17B12, TRA2B, PRKAB2, REV1, CAPN5, ITSN2, SDC1, SLITRK1, TRABD2A, VPS37B, GPRC5A, PLEKHO2, PAM, LGR5, GABRA3, SCN3A, KIAA0232, MYO1D, TTC4, AR, MIEF2, LUC7L2, GNPTG,
RAB35, KDM2B, TMEM109, LOC423499, B4GALT6, FYN, SCN2A, ALDH9A1, ADAMTS17, RFFL, RAD51B, PTPDC1, TMEM161B, FBXL3, RBMS1, SATB1, SLC35F5, LOC770492, IAPP, DNAAF9, FNDC1, SCN9A, KIF21B, PPM1A, HMBS,
SLC2A1

Predicted targets, score 90 to 100 (63):
- ACSL4 (acyl-CoA synthetase long chain family member 4)
- BMP2K (BMP2 inducible kinase)
- BRE (brain and reproductive organ-expressed (TNFRSF1A modulator))
- BTG1 (BTG anti-proliferation factor 1)
- CCDC6 (coiled-coil domain containing 6)
- CLCN2 (chloride voltage-gated channel 2)
- CLVS2 (clavesin 2)
- DAGLA (diacylglycerol lipase alpha)
- DCUN1D3 (defective in cullin neddylation 1 domain containing 3)
- DHRS3 (dehydrogenase/reductase 3)
- DPY19L3 (dpy-19 like 3 (C. elegans))
- DUSP10 (dual specificity phosphatase 10)
- EPM2A (epilepsy, progressive myoclonus type 2A, Lafora disease (laforin))
- FAM234A (family with sequence similarity 234 member A)
- FBN1 (fibrillin 1)
- FGF20 (fibroblast growth factor 20)
- FOXN2 (forkhead box N2)
- FOXO6 (forkhead box O6)
- FRS2 (fibroblast growth factor receptor substrate 2)
- GNPDA2 (glucosamine-6-phosphate deaminase 2)
- GRID2 (glutamate ionotropic receptor delta type subunit 2)
- HOMER1 (homer scaffolding protein 1)
- ITGB1 (integrin subunit beta 1)
- JMJD1C (jumonji domain containing 1C)
- KCNK2 (potassium two pore domain channel subfamily K member 2)
- KIF13B (kinesin family member 13B)
- LYPD6 (LY6/PLAUR domain containing 6)
- MEOX2 (mesenchyme homeobox 2)
- MPZL3 (myelin protein zero like 3)
- MSMB (microseminoprotein beta)
- MYO7B (myosin VIIB)
- NDST1 (N-deacetylase and N-sulfotransferase 1)
- NDST2 (N-deacetylase and N-sulfotransferase 2)
- NIPA1 (non imprinted in Prader-Willi/Angelman syndrome 1)
- NOS1 (nitric oxide synthase 1)
- NPC2 (NPC intracellular cholesterol transporter 2)
- OSBPL8 (oxysterol binding protein like 8)
- PARD3 (par-3 family cell polarity regulator)
- PCASP2 (paracaspase 2)
- PEX11G (peroxisomal biogenesis factor 11 gamma)
- PSD2 (pleckstrin and Sec7 domain containing 2)
- RAP1B (RAP1B, member of RAS oncogene family)
- RSBN1L (round spermatid basic protein 1 like)
- SAP130 (Sin3A associated protein 130)
- SCN1A (sodium voltage-gated channel alpha subunit 1)
- SEL1L (SEL1L ERAD E3 ligase adaptor subunit)
- SH3D19 (SH3 domain containing 19)
- SLC4A7 (solute carrier family 4 member 7)
- SNX1 (sorting nexin 1)
- SPATA18 (spermatogenesis associated 18)
- TBX2 (T-box transcription factor 2)
- TCF7L2 (transcription factor 7-like 2 (T-cell specific, HMG-box))
- TLR16 (toll like receptor 16)
- TMEM178B (transmembrane protein 178B)
- TMEM259 (transmembrane protein 259)
- TMEM98 (transmembrane protein 98)
- USP3 (ubiquitin specific peptidase 3)
- USP47 (ubiquitin specific peptidase 47)
- VAMP3 (vesicle-associated membrane protein 3)
- VANGL2 (VANGL planar cell polarity protein 2)
- WASF3 (WASP family member 3)
- XPO4 (exportin 4)
- ZFP36L1 (ZFP36 like 1 zinc finger CCCH-type)

Transcript models since retired from RefSeq, score 80 or more (82):
XM_015298379, XM_015279434, XM_015280870, XM_015288554, XM_015288556, XM_015296502, XM_015296458, XM_015289832, XM_015278819, XM_015280708, XM_015288544, XM_015281336, XM_015292414, XM_004943729, XM_015293906, XM_015289359, XM_015288555, XM_015289010, XM_004938762, XM_417378, XM_015296507, XM_015276666, XM_015284062, XM_015275574, XM_015292409,
XM_015281260, XM_015296731, XM_015291385, XM_015296498, XM_015292263, XM_015279327, XM_015293116, XM_015278073, XM_015273923, XM_015296501, XM_015278196, XM_015289871, XM_015294103, XM_015289009, XM_015284065, XM_015294874, XM_015289626, XM_015278953, XM_015273517, XM_015293903, XM_015279432, XM_015296512, XM_015281790, XM_015296495, XM_015296494,
XM_015292264, XM_015288201, XM_015281338, XM_015273506, XM_015294875, XM_015294102, XM_004941364, XM_015298990, XM_015289175, XM_004948746, XM_015288202, XM_015296491, XM_015296492, XM_015281142, XM_015288329, XM_015288548, XM_015296493, XM_004942075, XM_015273531, XM_015288100, XM_015294823, XM_015296514, XM_015281140, XM_015276358, XM_015289870,
XM_015276949, XM_015290295, XM_015286221, XM_015280720, XM_015294105, XM_015298380, XM_015293904
